Organism: Rattus norvegicus
Source: miEAA, GO Annotations indirect mature

microRNAs (6):
rno-miR-182, rno-miR-200a-3p, rno-miR-221-3p, rno-miR-222-3p, rno-miR-27a-5p, rno-miR-29a-3p

microRNA set: cellular response to lithium ion (GO:0071285)
